# folic acid deficiency anemia

Organism: Homo sapiens
Source: Alliance of Genome Resources disease annotations
Evidence codes: IEA electronic annotation

A nutritional deficiency disease that is characterized by a decrease in red blood cells due to lack of folate, has material basis in insufficient folic acid in diet, hemolytic anemia, alcoholism, and/or certain medicines.

Associated genes (4):
- SLC19A3 (solute carrier family 19 member 3): implicated via orthology, IEA based on folt-1 (Cel)
- SLC19A2 (solute carrier family 19 member 2): implicated via orthology, IEA based on folt-1 (Cel)
- IGF1 (insulin like growth factor 1): marker via orthology, IEA based on Igf1 (Rno)
- SLC19A1 (solute carrier family 19 member 1): implicated via orthology, IEA based on folt-1 (Cel)

Further genes annotated to more specific terms (1):
SLC46A1

Identifier: DOID:14026
Synonyms: folate-deficiency anaemia; folate-deficiency anemia; folate-deficient megaloblastic anaemia; folic acid deficiencies; folic acid deficiency; folic acid deficiency anaemia
Parent terms: is a anemia; is a Vitamin B Deficiency
Child terms with annotated genes: hereditary folate malabsorption (1)
